Organism: Homo sapiens
Source: Human Phenotype Ontology gene annotations

Genes with this phenotype in their diseases (42):
- CA12 (carbonic anhydrase 12): isolated hyperchlorhidrosis (OMIM:143860)
- LPIN1 (lipin 1): myoglobinuria, acute recurrent, autosomal recessive (OMIM:268200); Genetic recurrent myoglobinuria (ORPHA:99845, occasional)
- TXNRD2 (thioredoxin reductase 2): Familial glucocorticoid deficiency (ORPHA:361, frequent)
- SCNN1A (sodium channel epithelial 1 subunit alpha): Generalized pseudohypoaldosteronism type 1 (ORPHA:171876, very frequent); pseudohypoaldosteronism, type IB1, autosomal recessive (OMIM:264350, 10/10)
- ABCB6 (ATP binding cassette subfamily B member 6 (LAN blood group)): Familial pseudohyperkalemia (ORPHA:90044, very frequent); familial pseudohyperkalemia (OMIM:609153)
- MRAP (melanocortin 2 receptor accessory protein): Familial glucocorticoid deficiency (ORPHA:361, frequent)
- SCNN1B (sodium channel epithelial 1 subunit beta): Generalized pseudohypoaldosteronism type 1 (ORPHA:171876, very frequent); pseudohypoaldosteronism, type IB2, autosomal recessive (OMIM:620125)
- INVS (inversin): nephronophthisis 2 (OMIM:602088)
- KLHL3 (kelch like family member 3): pseudohypoaldosteronism type 2D (OMIM:614495)
- STAR (steroidogenic acute regulatory protein): Familial glucocorticoid deficiency (ORPHA:361, frequent)
- HSD3B2 (hydroxy-delta-5-steroid dehydrogenase, 3 beta- and steroid delta-isomerase 2): Congenital adrenal hyperplasia due to 3-beta-hydroxysteroid dehydrogenase deficiency (ORPHA:90791, frequent); congenital adrenal hyperplasia due to 3-beta-hydroxysteroid dehydrogenase deficiency (OMIM:201810, 3/4)
- MC2R (melanocortin 2 receptor): Familial glucocorticoid deficiency (ORPHA:361, frequent)
- NR0B1 (nuclear receptor subfamily 0 group B member 1): X-linked adrenal hypoplasia congenita (ORPHA:95702, frequent)
- MT-CO1 (mitochondrially encoded cytochrome c oxidase I): Genetic recurrent myoglobinuria (ORPHA:99845, occasional)
- SEC61A1 (SEC61 translocon subunit alpha 1): hyperuricemic nephropathy, familial juvenile type 4 (OMIM:617056, 2/6)
- NR3C2 (nuclear receptor subfamily 3 group C member 2): autosomal dominant pseudohypoaldosteronism type 1 (OMIM:177735, 5/5)
- POR (cytochrome p450 oxidoreductase): Antley-Bixler syndrome with genital anomalies and disordered steroidogenesis (OMIM:201750, 1/3)
- PBX1 (PBX homeobox 1): Renal hypoplasia, bilateral (ORPHA:97362, occasional)
- MT-CO3 (mitochondrially encoded cytochrome c oxidase III): Genetic recurrent myoglobinuria (ORPHA:99845, occasional)
- OBSCN (obscurin, cytoskeletal calmodulin and titin-interacting RhoGEF): Genetic recurrent myoglobinuria (ORPHA:99845, occasional)
- PAX2 (paired box 2): Renal hypoplasia, bilateral (ORPHA:97362, occasional)
- WNK1 (WNK lysine deficient protein kinase 1): pseudohypoaldosteronism type 2C (OMIM:614492, 10/10)
- SAMD9 (sterile alpha motif domain containing 9): MIRAGE syndrome (OMIM:617053)
- TBX19 (T-box transcription factor 19): Congenital isolated ACTH deficiency (ORPHA:199296)
- CYP11A1 (cytochrome P450 family 11 subfamily A member 1): 46,XY difference of sex development-adrenal insufficiency due to CYP11A1 deficiency (ORPHA:168558, very frequent); Inherited isolated adrenal insufficiency due to partial CYP11A1 deficiency (ORPHA:289548, very frequent)
- OAS2 (2'-5'-oligoadenylate synthetase 2): autoimmune interstitial lung, joint, and kidney disease (OMIM:621409, 1/1)
- WNK4 (WNK lysine deficient protein kinase 4): pseudohypoaldosteronism type 2B (OMIM:614491)
- KCNJ18 (potassium inwardly rectifying channel subfamily J member 18): Thyrotoxic periodic paralysis (ORPHA:79102, very rare)
- CACNA1S (calcium voltage-gated channel subunit alpha1 S): Thyrotoxic periodic paralysis (ORPHA:79102, very rare); Malignant hyperthermia of anesthesia (ORPHA:423, occasional)
- SLC4A2 (solute carrier family 4 member 2): osteopetrosis, autosomal recessive 9 (OMIM:620366, 1/1)
- ALDOA (aldolase, fructose-bisphosphate A): Glycogen storage disease due to aldolase A deficiency (ORPHA:57, occasional)
- NNT (nicotinamide nucleotide transhydrogenase): Familial glucocorticoid deficiency (ORPHA:361, frequent)
- NFKB2 (nuclear factor kappa B subunit 2): Deficiency in anterior pituitary function-variable immunodeficiency syndrome (ORPHA:293978)
- SCNN1G (sodium channel epithelial 1 subunit gamma): Generalized pseudohypoaldosteronism type 1 (ORPHA:171876, very frequent); PSEUDOHYPOALDOSTERONISM, TYPE IB3, AUTOSOMAL RECESSIVE (OMIM:620126, 1/1)
- CYP11B2 (cytochrome P450 family 11 subfamily B member 2): corticosterone methyloxidase type 1 deficiency (OMIM:203400); corticosterone methyloxidase type 2 deficiency (OMIM:610600, 1/1); Early-onset familial hypoaldosteronism (ORPHA:556030, very frequent)
- SCN4A (sodium voltage-gated channel alpha subunit 4): hyperkalemic periodic paralysis (OMIM:170500); Hyperkalemic periodic paralysis (ORPHA:682, frequent)
- GABRA3 (gamma-aminobutyric acid type A receptor subunit alpha3): Thyrotoxic periodic paralysis (ORPHA:79102, very rare)
- RYR1 (ryanodine receptor 1): Exercise-induced malignant hyperthermia (ORPHA:466650, occasional); Malignant hyperthermia of anesthesia (ORPHA:423, occasional); malignant hyperthermia, susceptibility to, 1 (OMIM:145600)
- SLC2A1 (solute carrier family 2 member 1): Stomatin-Deficient Cryohydrocytosis with Mental Retardation, Seizures, Cataracts, and Massive Hepatosplenomegaly (OMIM:608885, 1/1)
- POLG2 (DNA polymerase gamma 2, accessory subunit): mitochondrial DNA depletion syndrome 16 (hepatic type) (OMIM:618528, 1/1)
- CUL3 (cullin 3): pseudohypoaldosteronism type 2E (OMIM:614496)
- SLC30A9 (solute carrier family 30 member 9): psychomotor regression-oculomotor apraxia-movement disorder-nephropathy syndrome (OMIM:617595, 4/6)

Genes in whose patients this phenotype was looked for and not seen (1):
- NNT : glucocorticoid deficiency 4 (OMIM:614736, 0/15)

Phenotype: Hyperkalemia
The concentration of potassium(1+) in the blood circulation is above the upper limit of normal.
Identifier: HP:0002153
Synonyms: Elevated potassium(1+) concentration; Elevated potassium(1+) level; Elevated potassium(1+) level in blood; Increased circulating potassium concentration; Increased potassium(1+) concentration; Increased potassium(1+) level
Parent terms: is a Abnormal circulating potassium concentration
